Organism: Homo sapiens
Source: miEAA, miRTarBase mature

microRNAs (79):
hsa-miR-6895-3p, hsa-miR-4793-3p, hsa-miR-504-3p, hsa-miR-4768-3p, hsa-miR-1289, hsa-miR-4684-5p, hsa-miR-4534, hsa-miR-4538, hsa-miR-10a-5p, hsa-miR-6499-3p, hsa-miR-6722-5p, hsa-miR-4690-3p, hsa-miR-6798-5p, hsa-miR-375-3p, hsa-miR-508-5p, hsa-miR-301a-3p, hsa-miR-7703, hsa-miR-6849-3p, hsa-miR-3926, hsa-miR-6812-3p, hsa-miR-339-5p, hsa-miR-8082, hsa-miR-143-5p, hsa-miR-6879-3p, hsa-miR-8055,
hsa-miR-1252-3p, hsa-miR-215-3p, hsa-miR-6773-3p, hsa-miR-6134, hsa-miR-5685, hsa-miR-2276-3p, hsa-miR-4295, hsa-miR-2467-5p, hsa-miR-4294, hsa-miR-3190-5p, hsa-miR-4635, hsa-miR-4309, hsa-miR-21-5p, hsa-miR-766-3p, hsa-miR-103a-3p, hsa-miR-5093, hsa-miR-485-5p, hsa-miR-301b-3p, hsa-miR-454-3p, hsa-miR-6514-5p, hsa-miR-548s, hsa-miR-130a-3p, hsa-miR-6818-3p, hsa-miR-7854-3p, hsa-miR-4708-3p,
hsa-miR-6884-5p, hsa-miR-4430, hsa-miR-3652, hsa-miR-4433a-3p, hsa-miR-1304-5p, hsa-miR-3198, hsa-miR-3975, hsa-miR-10b-5p, hsa-miR-5698, hsa-miR-652-3p, hsa-miR-129-5p, hsa-miR-122-5p, hsa-miR-593-3p, hsa-miR-548c-3p, hsa-miR-6783-5p, hsa-miR-4786-5p, hsa-miR-4520-3p, hsa-miR-6732-3p, hsa-miR-4453, hsa-miR-3135b, hsa-miR-4267, hsa-miR-3666, hsa-miR-6880-5p, hsa-miR-500b-3p, hsa-miR-1288-5p,
hsa-miR-106a-3p, hsa-miR-3188, hsa-miR-130b-3p, hsa-miR-4520-2-3p

microRNA set: ZBTB8A
